Salmo trutta: curated Gene Ontology annotations
Source: UniProt-GOA
Evidence codes: IMP mutant phenotype; ISS sequence or structural similarity

cytochrome-c oxidase activity (molecular function, GO:0004129)
- mt-co1 (Cytochrome c oxidase subunit 1): enables, ISS

nuclear glucocorticoid receptor activity (molecular function, GO:0004883)
- Q5I1Z4 (Glucocorticoid receptor): enables, ISS

proton channel activity (molecular function, GO:0015252)
- mt-atp6 (ATP synthase F(0) complex subunit a): enables, ISS

sequence-specific DNA binding (molecular function, GO:0043565)
- Q5I1Z4: enables, ISS

steroid hormone binding (molecular function, GO:1990239)
- Q5I1Z4: enables, ISS

mesenchyme migration (biological process, GO:0090131)
- Q71SF4 (Alpha cardiac muscle actin): involved in, ISS

negative regulation of gene expression (biological process, GO:0010629)
- IFN-g (Interferon-gamma): involved in, ISS

negative regulation of receptor signaling pathway via JAK-STAT (biological process, GO:0046426)
- SOCS-1 (SOCS-1 protein): involved in, ISS

negative regulation of type I interferon-mediated signaling pathway (biological process, GO:0060339)
- SOCS-1: involved in, ISS

negative regulation of type II interferon-mediated signaling pathway (biological process, GO:0060336)
- SOCS-1: involved in, ISS

positive regulation of gene expression (biological process, GO:0010628)
- Q5I1Z4: involved in, ISS
- Q71SF4: involved in, ISS (has input UniProtKB:E1C3A6)

positive regulation of leukocyte chemotaxis (biological process, GO:0002690)
- Q9PTS3 (Chemokine interleukin-8-like domain-containing protein): involved in, ISS

positive regulation of receptor signaling pathway via JAK-STAT (biological process, GO:0046427)
- IFN-g: involved in, ISS

proton motive force-driven ATP synthesis (biological process, GO:0015986)
- mt-atp6: involved in, ISS

proton transmembrane transport (biological process, GO:1902600)
- mt-atp6: involved in, ISS

response to copper ion (biological process, GO:0046688)
- Q5I1Z4: involved in, ISS (occurs in gill filament; occurs in gill lamella)

response to cortisol (biological process, GO:0051414)
- Q5I1Z4: involved in, ISS

response to tumor necrosis factor (biological process, GO:0034612)
- Q9DFV2 (Solute carrier family 2, facilitated glucose transporter member 4): involved in, IMP (occurs in myoblast; occurs in myotube) PMID:21191000

cell body (cellular component, GO:0044297)
- Q71SF4: located in, ISS (part of mesenchymal stem cell)

cell surface (cellular component, GO:0009986)
- Q9DFV2: located in, IMP PMID:21191000

cytoplasm (cellular component, GO:0005737)
- SOCS-1: located in, ISS
- Q5I1Z4: located in, ISS
- Q71SF4: located in, ISS (part of mesenchymal stem cell)

extracellular region (cellular component, GO:0005576)
- gnrh3 (Progonadoliberin-3): located in, ISS

filopodium (cellular component, GO:0030175)
- Q71SF4: located in, ISS (part of mesenchymal stem cell)

lamellipodium (cellular component, GO:0030027)
- Q71SF4: located in, ISS (part of mesenchymal stem cell)

mitochondrial inner membrane (cellular component, GO:0005743)
- mt-cyb (Cytochrome b): located in, ISS
- mt-co1: located in, ISS

nucleus (cellular component, GO:0005634)
- Q5I1Z4: located in, ISS (part of preoptic area; part of magnocellular neurosecretory cell; part of pars distalis of adenohypophysis); located in, ISS; located in, ISS (part of preoptic area)

proton-transporting ATP synthase complex (cellular component, GO:0045259)
- mt-atp6: part of, ISS

respiratory chain complex IV (cellular component, GO:0045277)
- mt-co1: part of, ISS
